# POU3F3 (POU class 3 homeobox 3)

Organism: Homo sapiens
Source: ChEA3 tissue library, skin
Content: genes co-expressed with the factor in samples of this tissue

Co-expressed genes (300):
POU3F2, SOX1, POU3F4, PRTG, GBX2, EN2, DPYSL5, CTNND2, KLHDC8A, CNTFR, EFCC1, CRB2, LRRC55, RFX4, CPNE4, SOX3, NCAN, SEMA5B, ILDR2, RP11-216N14.5, PTPRZ1, APC2, PCDH19, HNRNPUP1, CELF3,
CNPY1, SMOC1, NES, EPCIP, PCDH8, TMEM151B, IGDCC3, NKAIN4, LRRC4B, TTYH1, DCC, NEUROG2, PEG10, TRAPPC13P1, IGFBPL1, SPSB4, RP1-161N10.1, KCNC1, ST8SIA2, GSX1, DTX4, LPL, PREX1, TAAR3P, TOX3,
SCRT1, TUBA1A, KCNH8, SOX21, CACNG4, DPYSL4, TMEM200C, GXYLT1P3, LRRTM3, PCDH15, ST6GALNAC5, BTBD17, PTN, SOX11, WSCD1, PLCH1, MARCKSL1, NXPH1, SORBS2, COL2A1, PAX5, GREB1, BASP1P1, LY6H, DBX1,
MACROH2A2, PTPRD, RGMA, SEPTIN3, BRSK2, TMEM121B, PTPRN2, OR5AK4P, CTC-398G3.6, CRISPLD1, KCNQ2, FABP7, GREB1L, KLHL14, CKB, RHBDL3, CCDC177, GAP43, FREM1, CTXN1, MTTP, MSI1, CRMP1, MLC1, RP11-364B14.3,
SLC35F1, SHD, MMD2, TSPAN11, STMN3, HMGN2P6, FXYD6, SNX18P13, GNG2, FIGNL2, APLP1, SOX8, OR5AK2, ABTB2, CACNG7, FGFBP3, EFNA2, TAGLN3, NRCAM, TUBB2B, LGI2, PNMA2, MAPK10, KIF1B, HMGN2P15,
MEX3A, ZIC1, SIPA1L2, FZD3, DCAF12L2, ZNF423, RPRML, NEFM, CRABP1, SLC8A3, UBE2SP1, LRIG1, TSPAN18, HMGN2P3, GRM3, OLFM3, BSN, NRGN, SPRY2, LYPD1, CNN2P2, NEFL, TRIM9, GPM6B, MGAT3,
ADGRL2, GALP, B4GALNT4, PATZ1, MDK, SPRY1, TRIM24, NXPH2, MAGI1, MSI2, CNIH2, QKI, NEUROG3, SNRPGP2, NXF4, PHLPP1, DCHS1, VANGL2, PPM1E, SFPQ, RP11-96L14.8, ILF3, SALL2, TMSB15A, CSPG5,
EN1, ASCL1, SNAI1P1, FYN, HIPK2, ASPNAT, TRIM53CP, SHC3, ALKAL2, SNX18P8, NLGN3, FAM222A, CPLX2, OLIG1, BAALC, ZSCAN1, PRDM12, RP11-341A11.3, TTBK1, SNX18P4, MAP2, ABAT, ANKRD63, MYEF2, RNF130,
PCDHGA3, ELFN1, CDO1, AUTS2, NECAB2, CNTN6, CBX2, LMNB1, TRIM49B, RP11-72M10.7, CYP26A1, RP11-56P9.5, BHLHE23, STOX2, TENM3, CTD-2195M15.1, SRGAP3, RP11-1221G12.2, ZBTB12, MYH10, MED15P8, CADM4, MANEAL, TRIB2, CHD7,
CCNJ, CENPV, RGS8, CORO2B, HCN1, NELL2, SHISA3, KISS1R, CXXC4, SMO, FOXD4L4, PBX2, CKS1BP3, MVB12B, PSPC1, HNRNPDL, TMEM178A, GXYLT1P4, NR5A1, TRIM48, FAM181A, EZH2, PODXL2, CDH20, DYNLL2,
FOLH1, NRP2, ZNF853, ARK2C, KLHL25, EFNB3, CLVS2, UBE2E3, HNRNPD, MTCL3, GNG4, LRRC4, NASP, CYP4F24P, LIFR, CCDC182, ADGRB3, B3GAT1, NPAS3, SLC18A3, NEO1, SLCO1C1, PIP5K1B, HNRNPA0, ATP4B,
ISYNA1, HNRNPK, ZNF664, BCL9, RP11-434H6.2, COL11A2, FAM201B, IGF2BP1, PRR36, PAX6, RP11-403B2.10, EFNB2, SLITRK2, SDK2, FAM171A2, GLI3, AP000936.1, HIC2, CHRNB2, SPATA13, APBA2, ZNF48, FOXP4, LRRN3, DIO3
